# beta-3 adrenergic receptor binding

Organism: Mus musculus
Source: Gene Ontology annotations
Aspect: molecular function
Evidence codes: IDA direct assay; IEA electronic annotation; ISO sequence orthology

Binding to a beta-3 adrenergic receptor.

Genes annotated directly (2):
- Adrb3 (adrenergic receptor, beta 3): enables, IDA (occurs in brown adipocyte) PMID:7738011; IDA PMID:9305915
- Arrdc3 (arrestin domain containing 3): enables, ISO; IEA

Identifier: GO:0031699
Parent terms: is a adrenergic receptor binding
